Organism: Macaca mulatta
Source: Gene Ontology annotations
Aspect: molecular function
Evidence codes: IBA biological aspect of ancestor; IEA electronic annotation

Genes annotated directly (2):
- ASIC2 (acid sensing ion channel subunit 2): enables, IBA; IEA
- ASIC3 (acid sensing ion channel subunit 3): enables, IBA; IEA

GO term: pH-gated sodium channel activity
A gated channel activity that enables the transmembrane transfer of a sodium ion by a channel that opens in response to a change in pH.
Identifier: GO:0160125
Parent terms: is a ligand-gated sodium channel activity; is a pH-gated monoatomic ion channel activity
